# antigen processing and presentation of endogenous peptide antigen via MHC class I

Organism: Danio rerio
Source: Gene Ontology annotations
Aspect: biological process
Evidence codes: IEA electronic annotation

The process in which an antigen-presenting cell expresses a peptide antigen of endogenous origin on its cell surface in association with an MHC class I protein complex. The peptide antigen is typically, but not always, processed from a whole protein. Class I here refers to classical class I molecules.

Genes annotated directly (3):
- tap2t (transporter associated with antigen processing, subunit type t, teleost specific): involved in, IEA
- tapbp.1 (TAP binding protein (tapasin), tandem duplicate 1): involved in, IEA
- tapbpl (TAP binding protein like): involved in, IEA

Identifier: GO:0019885
Synonyms: endogenous peptide antigen processing and presentation via MHC class I
Parent terms: is a antigen processing and presentation of peptide antigen via MHC class I; is a antigen processing and presentation of endogenous peptide antigen
